H3K9me3_CD4+ CD25int CD127+ Tmem Primary Cells
Homo sapiens, Harmonizome dataset Roadmap Epigenomics Histone Modification Site Profiles

Set type: histone modification site profile
Association: gene-histone modification site profile associations by modification of histone near gene in cell or tissue
Measurement: histone DNA-binding by ChIP-seq

Genes (14):
- BAAT (bile acid-CoA:amino acid N-acyltransferase)
- CAPZA3 (capping actin protein of muscle Z-line subunit alpha 3)
- HAND2-AS1 (HAND2 antisense RNA 1)
- KLF14 (KLF transcription factor 14)
- PCDHGA5 (protocadherin gamma subfamily A, 5)
- PGK2 (phosphoglycerate kinase 2)
- PLCZ1 (phospholipase C zeta 1)
- ROCK1P1 (Rho associated coiled-coil containing protein kinase 1 pseudogene 1)
- SNORD116-25 (small nucleolar RNA, C/D box 116-25)
- ZNF137P (zinc finger protein 137, pseudogene)
- ZNF543 (zinc finger protein 543)
- ZNF582 (zinc finger protein 582)
- ZNF663P (zinc finger protein 663, pseudogene)
- ZNF667 (zinc finger protein 667)
